Organism: Drosophila melanogaster
Source: FlyEnrichr library GO Biological Process 2018
Set type: genes annotated to a Gene Ontology biological process

Genes (59):
- Taf1 (TBP-associated factor 1)
- Hs3st-B (Heparan sulfate 3-O sulfotransferase-B)
- Taf6 (TBP-associated factor 6)
- E(spl)m5-HLH (Enhancer of split m5, helix-loop-helix)
- RpL13A (Ribosomal protein L13A)
- boi (brother of ihog)
- CoRest (CoRest)
- Taf5 (TBP-associated factor 5)
- fng (fringe)
- wry (weary)
- bib (big brain)
- E(spl)m2-BFM (Enhancer of split m2, Bearded family member)
- CG13465 (uncharacterized protein)
- BobA (Brother of Bearded A)
- Brd (Bearded)
- sno (strawberry notch)
- E(spl)m7-HLH (Enhancer of split m7, helix-loop-helix)
- E(spl)mbeta-HLH (Enhancer of split mbeta, helix-loop-helix)
- dx (deltex)
- Nct (Nicastrin)
- cwo (clockwork orange)
- Sidpn (similar to Deadpan)
- numb (numb)
- E(spl)m6-BFM (Enhancer of split m6, Bearded family member)
- pcx (pecanex)
- Gmd (GDP-mannose 4,6-dehydratase)
- H (Hairless)
- Delta (delta)
- Nle (Notchless)
- Taf9 (TBP-associated factor 9)
- Ocho (ocho)
- E(spl)m3-HLH (Enhancer of split m3, helix-loop-helix)
- spdo (sanpodo)
- pyd (polychaetoid)
- ebi (ebi)
- kuz (kuzbanian)
- dpn (deadpan)
- elB (elbow B)
- E(spl)mgamma-HLH (Enhancer of split mgamma, helix-loop-helix)
- E(spl)m4-BFM (Enhancer of split m4, Bearded family member)
- aux (auxilin)
- O-fut1 (O-fucosyltransferase 1)
- E(spl)m8-HLH (Enhancer of split m8, helix-loop-helix)
- Hey (Hairy/E(spl)-related with YRPW motif)
- Ser (Serrate)
- E(spl)mdelta-HLH (Enhancer of split mdelta, helix-loop-helix)
- mib1 (mind bomb 1)
- Tom (Twin of m4)
- Su(H) (Suppressor of Hairless)
- E(spl)malpha-BFM (Enhancer of split malpha, Bearded family member)
- Su(dx) (Suppressor of deltex)
- Rtf1 (Rtf1)
- Taf2 (TBP-associated factor 2)
- dysf (dysfusion)
- hry (hairy)
- cno (canoe)
- rumi (rumi)
- Psn (Presenilin)
- aph-1 (anterior pharynx defective 1)

Gene list: Notch signaling pathway (GO:0007219)
